Organism: Homo sapiens
Source: DSigDB
Evidence: Therapeutic Target Database

Inhibitor (6):
ADRA1A ADRA2C ADRA1B ADRA2A ADRA1D ADRA2B

Compound: Medetomidine
